Organism: Mus musculus
Source: RegNetwork

Targets (2):
Ewsr1, Nfe2

Regulator: Ankrd49 (ankyrin repeat domain 49)
